TP53 (tumor protein p53)
Homo sapiens, ChEA3 tissue library, endocrine glands

Content: genes co-expressed with the factor in samples of this tissue

Co-expressed genes (300):
RBM34, MMP17, RAD21L1, NUP107, STYK1, SAE1, MYH15, PYCR1, PES1, USP39, CATSPER3, RP11-443P15.2, HSPA4, PMF1-BGLAP, VRK1, GLIS1, NPAS1, MAP7D1, RPS16, ZHX1-C8orf76, C9orf43, PRMT1, ALKBH2, TCOF1, SBK3,
ANP32B, CTC-260E6.2, SPATA9, LMNB1, AC002310.11, MSANTD3-TMEFF1, ASIP, SSRP1, HAUS8, THPO, ZFP91-CNTF, CES1P1, UPF2, DAZAP1, CRYZ, CAP2, ZNF622, DNAJA2, LARP4P, VASP, ATP6V0C, TNNT1, GLI1, CTD-2026G22.1, RP11-296A16.1,
FLNC, THRAP3P1, RP11-169K16.8, RP3-369A17.6, WDR38, MMP27, HS3ST6, CTNNBL1, CYP3A7-CYP3A51P, DBX2, YBX3, RAP1GDS1, PEX14, RGS7, RP5-874C20.8, SLC5A11, SH2D4B, MYL2, PRAP1, TNNT3, CTNNAL1, THOP1, RRP36, SLN, PROC,
KRI1, TSKS, CDC45, TRDN, AURKC, SPMIP6, PSRC1, SLC1A5, TNNI2, AIMP1, C1orf87, FARSA, MCM6, ALDH3A1, IPO5, PLOD1, RASL10A, DCAF6, LOC102724594, HYLS1, MRTO4, HNRNPDL, ADA, U2SURP, RAD23A,
CANX, AMPD1, NUDT6, ASGR2, MTHFD2, BAIAP2L2, FIP1L1, NT5C3AP1, C10orf90, RAD51, XPNPEP2, SAAL1, KCNIP1, OPN4, POLD1, RP1-130H16.18, BFSP1, TTLL10, ZNF30, CLGN, TMEM151A, CTD-2583A14.10, DHRS7C, HDDC2, TAC1,
PAK1IP1, ANGPTL8, PSMB2, GAL3ST1, MAGOH, IL18RAP, GLMN, BEND6, CCDC138, FKBP7, AP1S1, CFAP61, SH2D2A, CAVIN4, ALKBH8, SNRPD2, IL15RA, MAT2B, ARPC4-TTLL3, SF3B2, BRCA1, ATAD3A, APOBEC3H, TULP2, ASB14,
GOLGA8K, RRM2, ART5, LBR, GARS1, ZKSCAN8P1, TAS2R14, CTD-2027I19.2, COP1, DBN1, EIF1, PKN3, CRHR2, FOXM1, SMTNL1, LEP, S100A2, NCAPH2, FUBP3, B4GALNT1, KIF2C, PLK2, CIP2A, CAD, BAG3,
ARHGAP11A, ACTN2, GPX8, KEAP1, EFNA3, ERC2, RFXANK, CCT3, ERLIN1, CHRAC1, CIROZ, SLC2A4RG, TACC3, ANP32E, KIF18B, CDCA8, MCM2, NAE1, RAI14, PRC1, BCCIP, FANCI, NNMT, NOLC1, SEL1L2,
NUP88, PRPF4, ABCF2, NAP1L1, TTK, P2RX5, KIF20A, UNC45B, PRIMPOL, IARS1, TNNI1, GTF3C3, SRPK1, TOP2A, RP11-548K23.11, MCM3, AC002985.3, SASS6, ZWINT, KCNE2, SGTA, NOC4L, NAA50, MSL3, RP11-564D11.3,
PPAN, IKBIP, NDC1, YARS1, PPP1R36, PSAT1, GALNT14, LARP7, TGS1, EGF, EBNA1BP2, CCNA2, TYMS, LAYN, DPF3, ERCC2, CACNG6, KIF14, JAKMIP1, KRABD1, TUBB, THRAP3, PKM, SKA3, COPS2,
RALBP1, HERC5, RPL28, VIP, CDCA7, THSD7B, ACTN1, ALDH1L2, DTX2P1, BAG2, CUTC, POLE2, ESPL1, UBE2M, CDCA5, PPP1R3F, MACROH2A1, ZFP2, DDX23, ARMC6, CEP85, DHFR, AK5, NRGN, PARD6A,
LOXL2, NCAPH, SHD, MTHFD1L, CEP55, ECT2, RRS1, PCGF1, SLC26A9, ANKDD1B, CDKN3, INTS8, NKAPD1, LRRN4, EIF4G1, RIBC1, ENO1, WWTR1, SLC25A22, LIG1, MAST2, SLC7A5, WDR4, PFKP, PPP1R8
